Organism: Homo sapiens
Source: DisGeNET, all sources
Class: Disease or Syndrome

Score 0.3 or more (10):
- TNF (tumor necrosis factor)
- CDH17 (cadherin 17)
- PLA2G4A (phospholipase A2 group IVA)
- PRKCA (protein kinase C alpha)
- PRKD1 (protein kinase D1)
- PTGS1 (prostaglandin-endoperoxide synthase 1)
- PTGS2 (prostaglandin-endoperoxide synthase 2)
- TGFB1 (transforming growth factor beta 1)
- HERC2 (HECT and RLD domain containing E3 ubiquitin protein ligase 2)
- TENM3 (teneurin transmembrane protein 3)

Score below 0.1, mostly text-mined (32):
- HLA-DPB1 (major histocompatibility complex, class II, DP beta 1)
- HLA-DRB1 (major histocompatibility complex, class II, DR beta 1)
- NAT1 (N-acetyltransferase 1)
- NAT2 (N-acetyltransferase 2)
- CD14 (CD14 molecule)
- CLU (clusterin)
- CRK (CRK proto-oncogene, adaptor protein)
- MAPK14 (mitogen-activated protein kinase 14)
- GRN (granulin precursor)
- GSTP1 (glutathione S-transferase pi 1)
- IL4R (interleukin 4 receptor)
- KCND3 (potassium voltage-gated channel subfamily D member 3)
- MAFD2 (major affective disorder 2)
- MBL2 (mannose binding lectin 2)
- MAPK1 (mitogen-activated protein kinase 1)
- TACR2 (tachykinin receptor 2)
- TLR4 (toll like receptor 4)
- AIMP2 (aminoacyl tRNA synthetase complex interacting multifunctional protein 2)
- GRAP2 (GRB2 related adaptor protein 2)
- AHSA1 (activator of HSP90 ATPase activity 1)
- POSTN (periostin)
- RNF19A (ring finger protein 19A, RBR E3 ubiquitin protein ligase)
- POLDIP2 (DNA polymerase delta interacting protein 2)
- HPGDS (hematopoietic prostaglandin D synthase)
- CTNNA3 (catenin alpha 3)
- CFAP97 (cilia and flagella associated protein 97)
- TRPM8 (transient receptor potential cation channel subfamily M member 8)
- RBM45 (RNA binding motif protein 45)
- FLCN (folliculin)
- COPD (Pulmonary disease, chronic obstructive, severe early-onset)
- MIR206 (microRNA 206)
- MIR381 (microRNA 381)

Disease: Asthma, Occupational
UMLS: C0264423
